# Atypical absence seizure

Organism: Homo sapiens
Source: DisGeNET, all sources
Class: Disease or Syndrome

Score 0.1 to 0.3 (14):
- GABRG2 (gamma-aminobutyric acid type A receptor subunit gamma2)
- CHD2 (chromodomain helicase DNA binding protein 2)
- DNM1 (dynamin 1)
- GABRB3 (gamma-aminobutyric acid type A receptor subunit beta3)
- GRIN2A (glutamate ionotropic receptor NMDA type subunit 2A)
- MAPK10 (mitogen-activated protein kinase 10)
- SCN1A (sodium voltage-gated channel alpha subunit 1)
- SCN1B (sodium voltage-gated channel beta subunit 1)
- EPM2A (EPM2A glucan phosphatase, laforin)
- CUX2 (cut like homeobox 2)
- SRPX2 (sushi repeat containing protein X-linked 2)
- PCDH19 (protocadherin 19)
- KCNT2 (potassium sodium-activated channel subfamily T member 2)
- NHLRC1 (NHL repeat containing E3 ubiquitin protein ligase 1)

Score below 0.1, mostly text-mined (3):
- CYP17A1 (cytochrome P450 family 17 subfamily A member 1)
- SHANK3 (SH3 and multiple ankyrin repeat domains 3)
- PIGM (phosphatidylinositol glycan anchor biosynthesis class M)

UMLS: C0595948
